# Typhoid Fever

Organism: Homo sapiens
Source: Enrichr library DisGeNET
Set type: genes associated with a disease
Resource: https://www.disgenet.org

Genes (22):
- TNF (tumor necrosis factor)
- HLA-DRB1 (major histocompatibility complex, class II, DR beta 1)
- SLC11A1 (solute carrier family 11 member 1)
- CMAHP (cytidine monophospho-N-acetylneuraminic acid hydroxylase, pseudogene)
- TLR4 (toll like receptor 4)
- RBM45 (RNA binding motif protein 45)
- SRC (SRC proto-oncogene, non-receptor tyrosine kinase)
- UCN3 (urocortin 3)
- PR@
- CFTR (CF transmembrane conductance regulator)
- H1-1 (H1.1 linker histone, cluster member)
- IL24 (interleukin 24)
- IL1A (interleukin 1 alpha)
- PRKN (parkin RBR E3 ubiquitin protein ligase)
- MYD88 (MYD88 innate immune signal transduction adaptor)
- DBA2 (Diamond-Blackfan anemia 2)
- TLR5 (toll like receptor 5)
- HLA-DQB1 (major histocompatibility complex, class II, DQ beta 1)
- PACRG (parkin coregulated)
- TLR9 (toll like receptor 9)
- TFPI (tissue factor pathway inhibitor)
- IL1B (interleukin 1 beta)
